Organism: Homo sapiens
Source: Gene Ontology annotations
Aspect: biological process
Evidence codes: IEA electronic annotation; IMP mutant phenotype; ISS sequence or structural similarity

Genes annotated directly (2):
- PIP4K2A (phosphatidylinositol-5-phosphate 4-kinase type 2 alpha): involved in, IMP PMID:29353240
- SYT7 (synaptotagmin 7): involved in, ISS

Genes annotated directly: involved in, IEA (4):
VPS54, VPS51, VPS52, VPS53

Further genes annotated to more specific terms (3):
ARL8B CES1 TPCN2

GO term: vesicle-mediated cholesterol transport
The directed movement of cholesterol, cholest-5-en-3-beta-ol, or cholesterol-containing compounds, by membrane-bounded vesicles.
Identifier: GO:0090119
Parent terms: is a vesicle-mediated transport; is a cytosolic transport; is a intracellular cholesterol transport
Child terms with annotated genes: endosome to lysosome transport of low-density lipoprotein particle (2); cholesterol ester hydrolysis involved in cholesterol transport (1)
